Structure: PVWR
Species: Caenorhabditis elegans
Database: Alliance of Genome Resources curated wild-type expression
Description: Interneuron, posterior ventral cord, few synapses.
Identifier: WBbt:0004064
Synonyms: TR.ppa
Parent terms: is a lumbar right ganglion neuron; is a post-embryonic cell; is a PVW

Genes expressed here (40):
- ceh-88 (Homeobox domain-containing protein): (L4 larva Ce, in situ reporter) PMID:32814896
- ceh-82 (Homeobox domain-containing protein): (L4 larva Ce, in situ reporter) PMID:32814896
- ceh-14 (LIM/homeobox protein ceh-14): (L4 larva Ce, in situ reporter) PMID:32814896; (Nematoda Life Stage, immunohistochemistry) PMID:10774727; 2 more
- zag-1 (Zinc finger E-box-binding homeobox protein zag-1): (L4 larva Ce, in situ reporter) PMID:32814896
- lgc-37 (Ligand-Gated ion Channel): (Nematoda Life Stage, in situ reporter) PMID:27740909
- oig-1 (Immunoglobulin domain-containing protein oig-1): (Nematoda Life Stage, in situ reporter) PMID:33378642
- nob-1 (Homeobox protein nob-1): (L4 larva Ce, in situ reporter) PMID:32814896
- dop-2 (Dopamine receptor 2): (Nematoda Life Stage, in situ reporter) PMID:33378642
- unc-9 (Innexin;Innexin unc-9): (Nematoda Life Stage, in situ reporter) PMID:19621339
- ceh-30 (Homeobox protein ceh-30): (L4 larva Ce, in situ reporter) PMID:32814896
- ahr-1 (Aryl hydrocarbon receptor protein 1): (Nematoda Life Stage, in situ reporter) PMID:15136141
- flp-22 (SPSAKWMRF-amide 3): (Nematoda Life Stage, in situ reporter) PMID:15236235
- exc-7 (RRM domain-containing protein): (newly molted young adult hermaphrodite Ce, expression assay) PMID:32550450
- flp-7 (TPMQRSSMVRF-amide 2): (Nematoda Life Stage, in situ reporter) PMID:15236235
- unc-86 (Transcription factor unc-86): (L4 larva Ce, expression assay) PMID:32814896
- ntr-2 (Nematocin receptor 2): (Nematoda Life Stage, in situ reporter) PMID:23112335
- kal-1 (WAP-type 'four-disulfide core): (Nematoda Life Stage, in situ reporter) PMID:11874923
- ceh-39 (Homeobox protein ceh-39): (L4 larva Ce, in situ reporter) PMID:32814896
- gab-1 (Gamma-aminobutyric acid receptor subunit beta): (Nematoda Life Stage, in situ reporter) PMID:27740909
- ceh-41 (Homeobox domain-containing protein): (L4 larva Ce, in situ reporter) PMID:32814896
- ntr-1 (G-protein coupled receptors family 1 profile domain-containing protein;Nematocin receptor 1): (Nematoda Life Stage, in situ reporter) PMID:23112335
- lin-41 (Protein lin-41): (Nematoda Life Stage, expression assay) PMID:35622497
- inx-7 (Innexin;Innexin-7): (Nematoda Life Stage, in situ reporter) PMID:19621339
- ceh-48 (One cut domain family member): (L4 larva Ce, in situ reporter) PMID:32814896
- php-3 (Homeobox protein php-3): (L4 larva Ce, expression assay) PMID:32814896
- ceh-38 (Homeobox protein ceh-38;One cut domain family member): (L4 larva Ce, in situ reporter) PMID:32814896
- ceh-58 (Homeobox domain-containing protein): (L4 larva Ce, expression assay) PMID:32814896
- dhc-3 (Dynein Heavy Chain): (Nematoda Life Stage, in situ reporter) PMID:21695221
- ceh-63 (Homeobox protein ceh-63): (L4 larva Ce, in situ reporter) PMID:32814896
- ceh-44 (Homeobox protein cut-like ceh-44): (L4 larva Ce, expression assay) PMID:32814896
- flp-2 (SPREPIRF-amide): (Nematoda Life Stage, in situ reporter) PMID:15236235
- ceh-21 (Homeobox protein ceh-21): (L4 larva Ce, in situ reporter) PMID:32814896
- flp-12 (FMRF-Like Peptide): (Nematoda Life Stage, in situ reporter) PMID:33378642
- dkf-2 (Serine/threonine-protein kinase dkf-2): (Nematoda Life Stage, in situ reporter) PMID:19671928
- tor-2 (Torsin): (Nematoda Life Stage, in situ reporter) PMID:15829632
- ceh-89 (Homeodomain-only protein): (L4 larva Ce, expression assay) PMID:32814896
- ceh-100 (Homeobox domain-containing protein): (L4 larva Ce, expression assay) PMID:32814896
- acr-5 (Acetylcholine receptor subunit alpha-type acr-5): (Nematoda Life Stage, in situ reporter) PMID:33378642
- ceh-74 (Homeobox domain-containing protein): (L4 larva Ce, in situ reporter) PMID:32814896
- vab-7 (Homeobox protein vab-7): (L4 larva Ce, expression assay) PMID:32814896
